peptidoglycan binding
Xenopus laevis, Gene Ontology annotations

Interacting selectively and non-covalently, in a non-covalent manner, with peptidoglycan, any of a class of glycoconjugates found in bacterial cell walls.

Identifier: GO:0042834
Parent terms: is a glycosaminoglycan binding
Aspect: molecular function
Evidence codes: IEA electronic annotation

Genes annotated directly (1):
- pglyrp1.S (peptidoglycan recognition protein 1 S homeolog): enables, IEA
